SET (Homo sapiens): relations recorded in MSigDB transcription factor motif sets

SET has its expression controlled by AHR; LEF1; MAZ; MYC; NRF1; REPIN1; SP1; SREBF1; STAT1; STAT3.